positive regulation of oxytocin production
Homo sapiens, Gene Ontology annotations

Any process that activates or increases the frequency, rate or extent of production of oxytocin.

Identifier: GO:0140668
Parent terms: is a positive regulation of gene expression; is a regulation of oxytocin production
Regulates: positively regulates oxytocin production
Aspect: biological process
Evidence codes: IEA electronic annotation

Genes annotated directly (1):
- POMC (proopiomelanocortin): involved in, IEA
